Organism: Homo sapiens
Source: TFLink, small- and large-scale evidence (part 2 of 2)

Targets, continued:
NAA25, NAA30, NAA38, NAA40, NAA50, NAA60, NAA80, NAB1, NABP2, NACA, NACC2, NADK2, NAE1, NAGK, NAGPA, NAMPT, NANS, NAP1L1, NAP1L4, NAPA, NAPEPLD, NAPG, NARF, NARS1, NARS2,
NAT14, NAXE, NBAS, NBEAL1, NBEAL2, NBL1, NBN, NBPF1, NBPF11, NBPF12, NBPF15, NBPF3, NCAM1, NCAPD3, NCAPG2, NCAPH2, NCBP2, NCBP2AS2, NCDN, NCEH1, NCK1, NCK2, NCKAP1, NCKAP5L, NCKIPSD,
NCLN, NCOA2, NCOA4, NCOA6, NCOA7, NCOR1, NCOR2, NDC80, NDE1, NDFIP1, NDFIP2, NDOR1, NDRG1, NDRG4, NDST1, NDST2, NDUFA11, NDUFA12, NDUFA7, NDUFAF1, NDUFAF4, NDUFAF5, NDUFAF6, NDUFAF7, NDUFAF8,
NDUFB1, NDUFB10, NDUFB11, NDUFB7, NDUFC1, NDUFC2, NDUFS1, NDUFS3, NDUFS4, NDUFS5, NDUFS6, NDUFV1, NDUFV3, NEBL, NECAP1, NECAP2, NECTIN1, NEDD1, NEDD4, NEDD8, NEDD8-MDP1, NEIL2, NEK1, NEK2, NEK4,
NEK5, NEK7, NELFB, NELFCD, NELFE, NEMF, NEMP2, NEO1, NEU1, NEU3, NEURL2, NEURL3, NEURL4, NEXN, NF1, NF2, NFAT5, NFATC1, NFATC2, NFATC3, NFATC4, NFE2L1, NFE2L2, NFE2L3, NFIB,
NFIL3, NFKBIA, NFKBID, NFKBIE, NFKBIZ, NFRKB, NFYB, NFYC, NGDN, NGFR, NGLY1, NGRN, NHERF1, NHLRC2, NHLRC3, NHSL1, NHSL3, NICN1, NIF3L1, NIFK, NINJ1, NIPA1, NIPA2, NIPAL1, NIPAL3,
NIPBL, NIPSNAP1, NIPSNAP2, NIPSNAP3B, NIT1, NIT2, NKAIN4, NKAP, NKAPD1, NKD2, NKIRAS2, NKTR, NKX3-2, NLE1, NLGN2, NLGN4X, NLK, NLN, NLRP1, NMD3, NME1, NME2, NME4, NME6, NME7,
NME9, NMNAT1, NMRAL1, NMRK1, NMT1, NOC3L, NOCT, NOD1, NOL10, NOL11, NOL12, NOL6, NOL8, NOL9, NOM1, NOMO1, NOP10, NOP14, NOP16, NOP2, NOS3, NOSIP, NOTCH1, NOTUM, NOXA1,
NPAT, NPC1, NPEPPS, NPHP1, NPHP3, NPHP4, NPHS1, NPLOC4, NPM3, NPR3, NPRL3, NPTXR, NPW, NQO2, NR1D1, NR1D2, NR1H2, NR1H3, NR2C1, NR2C2AP, NR2F1, NR2F6, NR4A1, NR4A2, NR4A3,
NRAS, NRDC, NRDE2, NRG1, NRG2, NRIP1, NRN1L, NRP2, NRXN1, NRXN2, NSD1, NSD2, NSD3, NSFL1C, NSG1, NSG2, NSL1, NSMCE2, NSMCE3, NSMCE4A, NSMF, NSUN2, NSUN3, NSUN4, NSUN5,
NSUN6, NT5C2, NTF4, NTHL1, NTN1, NTNG2, NTRK1, NTS, NUB1, NUBPL, NUCB2, NUCKS1, NUDC, NUDCD3, NUDT14, NUDT16, NUDT16L1, NUDT17, NUDT19, NUDT3, NUDT4, NUDT4B, NUDT7, NUDT9, NUF2,
NUFIP2, NUMA1, NUMBL, NUP133, NUP153, NUP160, NUP37, NUP43, NUP54, NUP58, NUP85, NUP88, NUP93, NUP98, NUS1, NUSAP1, NUTF2, NUTM1, NVL, NXF1, NXNL2, NXPH3, NXT1, NYAP1, OAF,
OAZ2, OAZ3, OBSCN-AS1, OCC1, OCIAD1, OCIAD2, OCLN, ODAD1, ODAD3, ODAD4, ODR4, OGFOD2, OGFR, OGG1, OGT, OIP5, OLA1, OLFM1, OLFM2, OMA1, OOEP, OPA1, OPA3, OPHN1, OPTN,
ORAI3, ORC5, ORC6, OSBP2, OSBPL11, OSBPL1A, OSBPL2, OSBPL3, OSBPL5, OSBPL6, OSBPL8, OSCP1, OSGEPL1, OSGIN2, OSMR, OSR2, OST4, OSTF1, OSTM1, OTOP2, OTUB2, OTUD1, OTUD3, OTUD4, OTUD6B,
OTUD7B, OTX1, OVCA2, OVOL2, OXSR1, P2RX4, P3H1, P3H4, P4HA1, P4HTM, PA2G4, PAAF1, PAAT, PABIR2, PABPN1, PACRG, PACRGL, PACS1, PACSIN2, PADI1, PAF1, PAFAH1B2, PAFAH2, PAIP1, PAIP2B,
PAK1, PAK1IP1, PAK2, PAK5, PALB2, PALLD, PALM, PALM2AKAP2, PALM3, PALS1, PALS2, PAN2, PANK2, PANK4, PAPOLA, PAPSS1, PAQR3, PAQR4, PARD6A, PARG, PARK7, PARL, PARM1, PARP1, PARP11,
PARP12, PARP16, PARP2, PARP3, PARP8, PARPBP, PARS2, PATL1, PATZ1, PAWR, PAX2, PAX6, PAXIP1, PBLD, PBRM1, PBX2, PBX3, PBX4, PCBD2, PCBP1, PCBP2, PCBP4, PCCA, PCCB, PCDH1,
PCDH9, PCDHA13, PCDHAC1, PCDHB10, PCDHB8, PCDHGA7, PCDHGB1, PCDHGB7, PCF11, PCGF1, PCGF3, PCGF5, PCLAF, PCMT1, PCMTD1, PCNA, PCNP, PCNT, PCNX1, PCSK1N, PCSK4, PCSK5, PCSK7, PCTP, PCYOX1,
PCYOX1L, PCYT1A, PDCD10, PDCD11, PDCD2L, PDCD4, PDCD6, PDCD6IP, PDCD7, PDCL, PDCL3, PDE3B, PDE4A, PDE4C, PDE4D, PDE5A, PDE6D, PDE7A, PDE8A, PDE9A, PDF, PDIA4, PDIA5, PDIA6, PDIK1L,
PDK3, PDLIM2, PDLIM5, PDP1, PDPK1, PDS5A, PDS5B, PDSS2, PDXDC1, PDXK, PDZD2, PDZD4, PDZD7, PEA15, PEAK1, PEBP4, PEF1, PELI1, PELI3, PELP1, PEMT, PEPD, PER2, PER3, PERP,
PET117, PEX1, PEX10, PEX11B, PEX11G, PEX13, PEX14, PEX16, PEX19, PEX3, PFDN1, PFDN5, PFKFB3, PFKFB4, PFKL, PFN1, PFN2, PFN4, PGAM1, PGAP1, PGAP2, PGAP3, PGBD1, PGBD2, PGD,
PGF, PGGHG, PGGT1B, PGK1, PGLS, PGM2, PGP, PGRMC1, PGRMC2, PHACTR1, PHACTR2, PHACTR4, PHAX, PHB1, PHC2, PHETA1, PHF1, PHF10, PHF11, PHF13, PHF20L1, PHF21A, PHF21B, PHF23, PHF7,
PHKA2, PHKB, PHKG2, PHLDA1, PHLDA3, PHLDB1, PHOSPHO1, PHOSPHO2, PHPT1, PHRF1, PHTF2, PHYH, PHYKPL, PI4K2A, PI4KB, PIAS2, PIAS3, PIAS4, PIBF1, PIDD1, PIERCE1, PIERCE2, PIF1, PIGB, PIGBOS1,
PIGC, PIGG, PIGH, PIGL, PIGM, PIGO, PIGV, PIGW, PIGX, PIGZ, PIH1D2, PIK3C2B, PIK3CA, PIK3CB, PIK3IP1, PIK3R1, PIK3R2, PIK3R4, PIKFYVE, PIM3, PIN4, PINK1, PINX1, PIP4K2B, PIP4P2,
PIP5K1C, PIR, PISD, PITPNC1, PITPNM1, PITX1, PITX2, PJA1, PJA2, PKD1, PKD2, PKM, PKMYT1, PKN1, PKN3, PKNOX2, PLA2G15, PLA2G4C, PLA2G4D, PLA2G4E, PLA2R1, PLAA, PLAAT3, PLAC8, PLAGL2,
PLCB4, PLCD1, PLCD3, PLCG2, PLCH1, PLCXD1, PLCXD2, PLD2, PLD3, PLD6, PLEC, PLEKHA1, PLEKHA5, PLEKHA8, PLEKHB2, PLEKHG1, PLEKHG2, PLEKHG3, PLEKHG5, PLEKHH1, PLEKHM3, PLEKHO1, PLEKHO2, PLGRKT, PLK2,
PLK3, PLK5, PLOD3, PLPP5, PLPP6, PLS1, PLSCR1, PLSCR3, PLXDC1, PLXND1, PMAIP1, PMEL, PMEPA1, PMM2, PMP22, PMPCB, PMS2, PNCK, PNISR, PNKP, PNMA1, PNMA8A, PNN, PNO1, PNP,
PNPLA2, PNPLA4, PNPLA6, PNPLA7, PNPLA8, PNPT1, PNRC1, PNRC2, POC1A, POC1B, POC1B-GALNT4, POC5, POFUT1, POFUT3, POGK, POGLUT1, POGZ, POLA1, POLB, POLD1, POLD3, POLD4, POLDIP3, POLE, POLE2,
POLE3, POLE4, POLH, POLK, POLQ, POLR1A, POLR1D, POLR1F, POLR1H, POLR2B, POLR2C, POLR2D, POLR2E, POLR2H, POLR2I, POLR2J3, POLR2K, POLR2M, POLR3B, POLR3D, POLR3E, POLR3K, POM121, POMGNT1, POMGNT2,
POMP, POMT1, POMT2, PON2, POP5, POP7, POR, POT1, POU2F1, POU2F2, POU3F1, PPARD, PPARGC1B, PPAT, PPCDC, PPCS, PPDPF, PPEF1, PPFIA3, PPFIA4, PPFIBP1, PPFIBP2, PPHLN1, PPIA, PPIB,
PPIC, PPID, PPIF, PPIG, PPIH, PPIL2, PPIL3, PPIL4, PPIL6, PPIP5K2, PPM1A, PPM1B, PPM1D, PPM1F, PPM1G, PPM1J, PPM1K, PPM1N, PPME1, PPOX, PPP1CC, PPP1R10, PPP1R11, PPP1R12A, PPP1R12C,
PPP1R14B, PPP1R14C, PPP1R16A, PPP1R18, PPP1R1A, PPP1R2, PPP1R21, PPP1R35, PPP1R37, PPP1R3D, PPP1R3E, PPP1R9A, PPP1R9B, PPP2CA, PPP2CB, PPP2R1A, PPP2R1B, PPP2R2A, PPP2R2D, PPP2R3B, PPP2R5A, PPP2R5B, PPP2R5C, PPP2R5D, PPP2R5E,
PPP3R1, PPP4R1, PPP4R2, PPP4R3A, PPP5D1P, PPP6C, PPP6R1, PPP6R3, PPRC1, PPT1, PPT2, PRADC1, PRAF2, PRAG1, PRAME, PRCP, PRDM11, PRDM4, PRDM5, PRDM8, PRDX1, PRDX3, PRDX4, PRDX5, PREB,
PRELID2, PRELID3A, PRELID3B, PREX1, PRICKLE1, PRICKLE3, PRICKLE4, PRIM1, PRIM2, PRIMPOL, PRKAB1, PRKAB2, PRKAG1, PRKAG2, PRKAR1A, PRKAR2B, PRKCG, PRKCSH, PRKCZ, PRKDC, PRKN, PRKX, PRMT1, PRMT2IP, PRMT5,
PRMT7, PROCA1, PROS1, PROSER1, PROSER3, PRPF18, PRPF19, PRPF31, PRPF40A, PRPF40B, PRPF6, PRPF8, PRPSAP1, PRPSAP2, PRR14, PRR36, PRRC2A, PRRC2C, PRRG1, PRRG2, PRRG4, PRRT1, PRRT3, PRTFDC1, PRTG,
PRXL2A, PRXL2B, PRXL2C, PSAP, PSAT1, PSCA, PSEN1, PSEN2, PSENEN, PSMA1, PSMA2, PSMA4, PSMA6, PSMA7, PSMB1, PSMB3, PSMB4, PSMB6, PSMB7, PSMB9, PSMC1, PSMC2, PSMC3IP, PSMC4, PSMC5,
PSMD11, PSMD12, PSMD13, PSMD14, PSMD6, PSMD9, PSME1, PSME2, PSME3, PSMF1, PSMG2, PSMG3, PSORS1C1, PSPH, PSRC1, PSTK, PSTPIP2, PTBP1, PTBP3, PTCD1, PTCD3, PTCH1, PTCH2, PTDSS2, PTEN,
PTGER4, PTGES2, PTGES3, PTK2, PTK7, PTMA, PTP4A1, PTP4A2, PTPDC1, PTPN11, PTPN12, PTPN14, PTPN18, PTPN21, PTPN9, PTPRA, PTPRB, PTPRE, PTPRN2, PTPRR, PTPRS, PTPRU, PTRH2, PUDP, PUF60,
PUM1, PUM2, PUM3, PURA, PURB, PUS10, PUS7L, PWWP3A, PXDC1, PXK, PXMP2, PXN, PXT1, PXYLP1, PYGL, PYGO1, PYROXD1, PYURF, QDPR, QKI, QRFP, QSER1, QSOX1, QTGAL, QTMAN,
QTRT2, R3HCC1, R3HDM2, RAB11A, RAB11B, RAB11FIP1, RAB11FIP2, RAB11FIP3, RAB11FIP5, RAB14, RAB15, RAB18, RAB1A, RAB26, RAB27A, RAB28, RAB29, RAB2B, RAB30, RAB32, RAB35, RAB39A, RAB3A, RAB3D, RAB3GAP1,
RAB3IL1, RAB3IP, RAB4A, RAB4B, RAB5A, RAB5B, RAB5IF, RAB6A, RAB6D, RAB7A, RAB8A, RAB8B, RAB9A, RABEP1, RABEP2, RABGAP1, RABGAP1L, RABGEF1, RABGGTA, RABGGTB, RABL2B, RABL3, RAC1, RAC3, RACGAP1,
RACK1, RAD21, RAD23A, RAD23B, RAD50, RAD51, RAD51B, RAD51C, RAD51D, RAD52, RAD54B, RAD54L, RAD9A, RAD9B, RADIL, RAE1, RAF1, RAG1, RAI14, RALB, RALBP1, RALGAPA1, RALGDS, RALGPS2, RALY,
RAMAC, RAN, RANBP1, RANBP9, RANGRF, RAP1A, RAP2A, RAP2B, RAPGEF1, RAPGEF3, RAPGEF6, RAPH1, RARA, RARS1, RASA3, RASAL2, RASGRP2, RASL11B, RASSF1, RASSF3, RASSF5, RASSF7, RASSF9, RB1CC1, RBAK,
RBAK-RBAKDN, RBBP4, RBBP5, RBBP6, RBCK1, RBFOX2, RBIS, RBKS, RBM10, RBM12B, RBM14, RBM15, RBM15B, RBM17, RBM18, RBM19, RBM25, RBM28, RBM3, RBM33, RBM34, RBM39, RBM4, RBM45, RBM48,
RBM4B, RBM5, RBM7, RBMS1, RBMS2, RBPJ, RBPMS, RBSN, RBX1, RCBTB1, RCBTB2, RCC2, RCCD1, RCHY1, RCL1, RCN2, RCOR1, RCOR2, RCOR3, RDH10, RDX, RECQL, REEP2, REEP3, REEP5,
REEP6, REL, RELA, RELB, RELL1, RELL2, RELT, REPIN1, RER1, RERE, RESF1, REST, RETREG2, RETSAT, REV1, REV3L, REX1BD, REXO4, REXO5, RFC2, RFC4, RFESD, RFK, RFLNA, RFPL2,
RFWD3, RFX1, RFX2, RFX3, RFX5, RFX7, RFXANK, RGL2, RGMB, RGP1, RGS14, RGS5, RGS9BP, RHBDD1, RHBDD2, RHBDD3, RHBDF1, RHCE, RHNO1, RHOBTB1, RHOBTB2, RHOF, RHOQ, RHOT2, RHPN2,
RIC8A, RIC8B, RICTOR, RIF1, RIGI, RILP, RIMKLB, RIMOC1, RIN1, RING1, RINT1, RIOK2, RIOK3, RIOX2, RIPK1, RIPK2, RIPK4, RIT1, RITA1, RLF, RMDN1, RMDN2, RMDN3, RMI1, RMI2,
RMND1, RMND5A, RMND5B, RMP64, RNASEH1, RNASEH2A, RNASEH2B, RNASEK, RNASEK-C17orf49, RNASET2, RND2, RNF10, RNF103, RNF111, RNF114, RNF122, RNF123, RNF13, RNF130, RNF135, RNF138, RNF139, RNF14, RNF141, RNF145,
RNF146, RNF149, RNF150, RNF152, RNF166, RNF168, RNF170, RNF185, RNF19A, RNF19B, RNF2, RNF207, RNF213, RNF214, RNF215, RNF216, RNF220, RNF223, RNF227, RNF24, RNF31, RNF32, RNF38, RNF41, RNF6,
RNF7, RNFT1, RNGTT, RNH1, RO60, ROCK2, RORA, RP1, RP2, RPA3, RPAIN, RPAP2, RPAP3, RPF2, RPGRIP1L, RPH3AL, RPL10, RPL10A, RPL13A, RPL14, RPL21, RPL22, RPL23, RPL23A, RPL24,
RPL26, RPL26L1, RPL27, RPL27A, RPL28, RPL29, RPL3, RPL35A, RPL36, RPL36A, RPL36A-HNRNPH2, RPL37A, RPL39L, RPL4, RPL41, RPL5, RPL6, RPL7, RPL7A, RPL9, RPLP0, RPLP2, RPP14, RPP30, RPP38,
RPRD1A, RPRD1B, RPRD2, RPRM, RPS10, RPS10-NUDT3, RPS12, RPS14, RPS15, RPS15A, RPS17, RPS18, RPS19, RPS2, RPS20, RPS24, RPS25, RPS26, RPS27A, RPS27L, RPS28, RPS29, RPS3, RPS3A, RPS4X,
RPS6, RPS6KA2, RPS6KA3, RPS6KA4, RPS6KB2, RPS6KC1, RPS7, RPS8, RPS9, RPSA, RRAGC, RRAS, RRAS2, RRBP1, RRM1, RRM2B, RRN3, RRP1, RRP12, RRP15, RRP8, RRP9, RSAD1, RSBN1, RSF1,
RSL1D1, RSL24D1, RSPH1, RSPH14, RSPH3, RSPO1, RSPO2, RSRC1, RTBDN, RTCA, RTEL1, RTEL1-TNFRSF6B, RTF2, RTKN, RTKN2, RTL10, RTL8A, RTL9, RTN2, RTN3, RTN4, RTN4RL1, RTN4RL2, RTRAF, RTTN,
RUBCN, RUFY1, RUFY2, RUFY3, RUFY4, RUNDC3A, RUSC1, RUSC2, RUSF1, RUVBL1, RUVBL2, RWDD1, RWDD2B, RWDD3, RXRA, RXYLT1, S100A14, S100A2, S1PR2, SAAL1, SAC3D1, SACK1D, SAE1, SALL4, SAMD11,
SAMD4A, SAMD4B, SAMD8, SAMM50, SAMTOR, SAP30L, SAPCD2, SAR1A, SAR1B, SARDH, SARM1, SARS1, SASH1, SAT1, SAT2, SATB1, SATB2, SAXO2, SAYSD1, SBDS, SBNO1, SBNO2, SCAF11, SCAF4, SCAI,
SCAMP1, SCAMP5, SCAND1, SCAP, SCARB1, SCD, SCD5, SCFD1, SCLT1, SCN1B, SCN3B, SCNM1, SCNN1A, SCO1, SCO2, SCP2, SCRIB, SCRN2, SCYL1, SCYL2, SCYL3, SDAD1, SDC1, SDCBP, SDCCAG8,
SDE2, SDF2L1, SDHA, SDHAF1, SDHAF3, SDHB, SDHC, SDK1, SDR39U1, SDSL, SEC11A, SEC13, SEC14L1, SEC16A, SEC22B, SEC22C, SEC23B, SEC24B, SEC24C, SEC61B, SEC62, SEC63, SECISBP2, SECISBP2L, SEH1L,
SELENBP1, SELENOF, SELENOH, SELENOI, SELENOK, SELENOM, SELENOT, SELENOV, SEM1, SEMA3B, SEMA3C, SEMA3F, SEMA4B, SEMA4C, SEMA4D, SEMA6A, SEMA6B, SENP5, SENP8, SEPTIN1, SEPTIN10, SEPTIN11, SEPTIN5, SEPTIN7, SEPTIN9,
SERAC1, SERGEF, SERINC5, SERP1, SERPINB6, SERPINB8, SERPINH1, SERPINI1, SERTAD3, SESN1, SESN2, SESTD1, SETBP1, SETD3, SETD5, SETD9, SETDB1, SETMAR, SETX, SEZ6L, SEZ6L2, SF3A1, SF3A3, SF3B1, SF3B2,
SF3B3, SF3B4, SF3B6, SFI1, SFMBT1, SFRP4, SFSWAP, SFXN2, SFXN4, SFXN5, SGK1, SGK3, SGMS1, SGO1, SGO2, SGPL1, SGPP1, SGSH, SGSM1, SGSM3, SGTB, SH2B1, SH2D3C, SH2D5, SH2D6,
SH3BGRL3, SH3BP2, SH3BP5, SH3BP5L, SH3GL1, SH3GLB1, SH3KBP1, SH3PXD2B, SH3RF1, SHB, SHBG, SHC4, SHISA4, SHISA5, SHKBP1, SHMT1, SHOC2, SHPRH, SHROOM1, SHROOM3, SIAE, SIAH1, SIAH2, SIDT2, SIK2,
SIK3, SINHCAF, SIPA1L1, SIRAL2, SIRT1, SIRT3, SIRT4, SIRT6, SIVA1, SIX5, SKA3, SKI, SKIC2, SKIC8, SKIDA1, SLAIN1, SLBP, SLC10A7, SLC11A2, SLC12A2, SLC12A4, SLC12A5, SLC12A9, SLC16A1, SLC16A6,
SLC16A7, SLC17A5, SLC19A1, SLC1A4, SLC1A5, SLC1A6, SLC22A17, SLC22A23, SLC22A4, SLC22A5, SLC24A1, SLC25A1, SLC25A10, SLC25A12, SLC25A13, SLC25A14, SLC25A15, SLC25A16, SLC25A20, SLC25A21, SLC25A22, SLC25A23, SLC25A26, SLC25A27, SLC25A30,
SLC25A33, SLC25A35, SLC25A37, SLC25A4, SLC25A42, SLC25A44, SLC25A5, SLC25A51, SLC25A6, SLC26A11, SLC26A2, SLC26A6, SLC26A7, SLC27A1, SLC27A4, SLC27A5, SLC29A1, SLC29A2, SLC29A3, SLC2A1, SLC2A11, SLC2A4, SLC2A6, SLC30A1, SLC30A4,
SLC33A1, SLC33A2, SLC35A2, SLC35A3, SLC35A4, SLC35B1, SLC35B2, SLC35B3, SLC35B4, SLC35C1, SLC35D1, SLC35D4, SLC35E1, SLC35E2A, SLC35E2B, SLC35E4, SLC35F2, SLC35F5, SLC35G1, SLC35H1, SLC36A1, SLC36A4, SLC37A1, SLC37A3, SLC38A1,
SLC38A11, SLC38A6, SLC38A7, SLC38A9, SLC39A10, SLC39A11, SLC39A3, SLC39A6, SLC39A7, SLC39A9, SLC41A2, SLC43A2, SLC44A1, SLC46A3, SLC48A1, SLC49A4, SLC4A1AP, SLC4A2, SLC4A5, SLC4A8, SLC50A1, SLC5A3, SLC60A1, SLC61A1, SLC66A3,
SLC6A11, SLC6A12, SLC6A8, SLC71A2, SLC7A5, SLC7A6, SLC7A6OS, SLC7A7, SLC8B1, SLC9A1, SLC9A5, SLC9A6, SLC9A7, SLC9A8, SLC9B1, SLC9D1, SLCO4A1, SLF1, SLF2, SLMAP, SLTM, SLX4IP, SLX9, SMAD1, SMAD2,
SMAD3, SMAD4, SMAD5, SMAD6, SMAD7, SMAD9, SMAP2, SMARCA4, SMARCC1, SMARCC2, SMARCD2, SMARCD3, SMARCE1, SMC4, SMCO4, SMCR8, SMDT1, SMG1, SMG5, SMG6, SMG8, SMG9, SMIM12, SMIM13, SMIM14,
SMIM15, SMIM20, SMIM26, SMIM7, SMIM8, SMKR1, SMNDC1, SMO, SMPD1, SMPD2, SMPD3, SMPD4, SMS, SMTN, SMU1, SNAI1, SNAI3, SNAP23, SNAP47, SNAPC2, SNAPC3, SNCB, SND1, SNRNP25, SNRNP35,
SNRNP40, SNRNP70, SNRPA1, SNRPB, SNRPB2, SNRPC, SNRPD1, SNRPD3, SNRPF, SNTB2, SNUPN, SNX1, SNX10, SNX13, SNX14, SNX18, SNX19, SNX2, SNX21, SNX25, SNX27, SNX3, SNX30, SNX33, SNX7,
SNX8, SOAT1, SOCS2, SOCS3, SOCS4, SOD1, SOD2, SOHLH2, SORBS3, SORCS2, SORD, SORL1, SOS1, SOS2, SOWAHC, SOX13, SOX5, SOX6, SOX7, SP1, SP3, SP4, SP7, SPA17, SPACA5,
SPACA6, SPAG1, SPAG16, SPAG7, SPAG8, SPART, SPATA17, SPATA20, SPATA24, SPATA4, SPATA7, SPATC1L, SPATS2, SPATS2L, SPC24, SPCS1, SPECC1, SPEF2, SPEG, SPEN, SPESP1, SPG21, SPG7, SPHK1, SPHK2,
SPICE1, SPIDR, SPIN1, SPIN3, SPINDOC, SPIRE1, SPIRE2, SPMIP4, SPNS1, SPOCK1, SPOP, SPOPL, SPOUT1, SPPL2A, SPPL2C, SPPL3, SPRED2, SPRED3, SPRTN, SPRY1, SPRY2, SPRY4, SPRYD3, SPRYD4, SPRYD7,
SPSB1, SPSB2, SPTAN1, SPTBN4, SPTLC1, SPTLC2, SPTY2D1, SQLE, SQSTM1, SRA1, SRBD1, SRCAP, SRCIN1, SRD5A1, SREBF1, SREBF2, SREK1IP1, SRF, SRFBP1, SRGAP1, SRGAP3, SRM, SRP14, SRP19, SRP54,
SRP72, SRP9, SRPRA, SRRD, SRRM1, SRRM2, SRRM3, SRRM5, SRRT, SRSF1, SRSF10, SRSF11, SRSF2, SRSF5, SRSF7, SRSF8, SRXN1, SS18, SS18L1, SSB, SSBP1, SSBP2, SSBP4, SSH2, SSH3,
SSNA1, SSR1, SSR4, SSRP1, SSU72, SSX2IP, ST20, ST3GAL1, ST3GAL2, ST3GAL4, ST3GAL5, ST3GAL6, ST6GAL1, ST6GALNAC6, ST7L, STAG2, STAM2, STAP2, STARD10, STARD3, STARD3NL, STARD4, STARD9, STAT1, STAT3,
STAT6, STAU1, STEEP1, STIMATE, STIMATE-MUSTN1, STIP1, STK11IP, STK16, STK17A, STK17B, STK24, STK26, STK3, STK32B, STK33, STK35, STK40, STKLD1, STMN1, STMN3, STMP1, STN1, STOML1, STOML2, STON2,
STOX1, STOX2, STPG1, STRADB, STRIP2, STRN, STRN3, STT3A, STT3B, STUM, STX10, STX12, STX16, STX16-NPEPL1, STX18, STX3, STX6, STXBP1, STXBP5, STYK1, STYX, STYXL1, SUB1, SUCLG1, SUCLG2,
SUGT1, SUMO1, SUMO2, SUN2, SUOX, SUPT16H, SUPT20H, SUPT3H, SUPT4H1, SUPT5H, SUPT7L, SUPV3L1, SURF4, SUSD6, SUV39H1, SVBP, SVIL, SWI5, SWSAP1, SYCE2, SYCE3, SYCP2, SYCP2L, SYDE1, SYDE2,
SYF2, SYMPK, SYN1, SYN3, SYNC, SYNE2, SYNGAP1, SYNGR2, SYNJ2, SYNM, SYNRG, SYP, SYPL2, SYS1, SYS1-DBNDD2, SYT14, SYT7, SYTL1, SZRD1, SZT2, TAB1, TAB3, TACO1, TADA3, TAF10,
TAF13, TAF1A, TAF1B, TAF1C, TAF1D, TAF3, TAF4, TAF4B, TAF5, TAF5L, TAF6, TAF8, TAFA2, TAFA5, TAFAZZIN, TAGLN2, TALDO1, TAMM41, TANC1, TANGO6, TAOK2, TAOK3, TAP1, TAP2, TAPT1,
TARBP2, TARDBP, TARS1, TARS2, TAS1R1, TATDN2, TATDN3, TBC1D10B, TBC1D12, TBC1D13, TBC1D14, TBC1D17, TBC1D19, TBC1D2, TBC1D20, TBC1D23, TBC1D25, TBC1D4, TBC1D5, TBC1D9B, TBCA, TBCB, TBCC, TBCCD1, TBCD,
TBCE, TBCEL, TBCK, TBKBP1, TBL1X, TBL1XR1, TBL3, TBP, TBPL1, TBX18, TBX3, TBX6, TCAF1, TCAP, TCEA1, TCEANC2, TCF12, TCF19, TCF25, TCF7, TCF7L2, TCHP, TCP11L1, TCTN1, TCTN3,
TDP1, TDP2, TDRD3, TDRP, TEAD2, TEAD4, TEC, TECPR1, TECPR2, TEDC1, TEDC2, TEFM, TENM3, TENT4A, TENT5B, TEPSIN, TERF2, TES, TESK1, TESMIN, TET1, TET2, TEX10, TEX14, TEX2,
TEX261, TEX30, TEX38, TEX9, TFAM, TFAP2A, TFAP4, TFB2M, TFDP2, TFEB, TFG, TFPT, TFR2, TGDS, TGFB1, TGFBR1, TGFBRAP1, TGIF1, TGIF2, TGOLN2, TGS1, THAP1, THAP10, THAP12, THAP4,
THAP6, THAP7, THBS3, THBS4, THEM6, THNSL1, THOC1, THOC5, THOC6, THRA, THRAP3, THSD4, THSD7A, THTPA, THUMPD1, THUMPD2, THUMPD3, TIAM1, TICAM1, TICAM2, TICRR, TIFA, TIGAR, TIGD2, TIGD5,
TIGD6, TIGD7, TIMCC, TIMM10, TIMM10B, TIMM13, TIMM22, TIMM23, TIMM23B, TIMM29, TIMM44, TIMM50, TIMM8A, TIMMDC1, TINF2, TIPARP, TIPIN, TIRAP, TJAP1, TJP2, TJP3, TK1, TK2, TKT, TLCD2,
TLCD3A, TLCD5, TLE1, TLE6, TLK1, TLK2, TLL2, TLN1, TLN2, TLR5, TM7SF3, TM9SF1, TM9SF2, TMA7, TMBIM1, TMBIM6, TMC4, TMC6, TMC7, TMCC1, TMCO6, TMED10, TMED2, TMED4, TMED7,
TMEM100, TMEM101, TMEM106C, TMEM11, TMEM116, TMEM120B, TMEM121, TMEM121B, TMEM123, TMEM126A, TMEM126B, TMEM127, TMEM128, TMEM131, TMEM131L, TMEM132A, TMEM132B, TMEM135, TMEM138, TMEM141, TMEM144, TMEM145, TMEM147, TMEM14A, TMEM14B,
TMEM14C, TMEM150A, TMEM150C, TMEM164, TMEM165, TMEM167B, TMEM170A, TMEM175, TMEM177, TMEM179B, TMEM18, TMEM181, TMEM184B, TMEM184C, TMEM185B, TMEM186, TMEM187, TMEM191B, TMEM200B, TMEM201, TMEM203, TMEM205, TMEM208, TMEM209, TMEM216,
TMEM218, TMEM222, TMEM230, TMEM234, TMEM237, TMEM242, TMEM245, TMEM248, TMEM254, TMEM256, TMEM256-PLSCR3, TMEM259, TMEM26, TMEM260, TMEM267, TMEM272, TMEM33, TMEM35B, TMEM38A, TMEM39A, TMEM39B, TMEM41A, TMEM43, TMEM45A, TMEM51,
TMEM59, TMEM60, TMEM63A, TMEM63B, TMEM64, TMEM65, TMEM68, TMEM69, TMEM70, TMEM78, TMEM79, TMEM80, TMEM87A, TMEM87B, TMEM91, TMOD3, TMPPE, TMT1B, TMTC1, TMTC4, TMX3, TNFAIP1, TNFAIP2, TNFAIP3, TNFRSF10B,
TNFRSF10C, TNFRSF10D, TNFRSF21, TNFSF9, TNIP1, TNIP2, TNKS2, TNNC2, TNNI3K, TNNT1, TNPO1, TNRC18, TNRC6A, TNRC6C, TNS2, TOB1, TOB2, TOE1, TOLLIP, TOMM20, TOMM20L, TOMM22, TOMM5, TOMM7, TOMM70,
TONSL, TOP1MT, TOP2A, TOP3A, TOP3B, TOP6BL, TOR1A, TOR1B, TOR2A, TOR3A, TOX4, TP53, TP53BP1, TP53I11, TP53I13, TP53I3, TP53INP2, TP53TG5, TPBG, TPCN1, TPD52, TPGS1, TPGS2, TPI1, TPK1,
TPM2, TPM3, TPM4, TPP1, TPR, TPRA1, TPRG1L, TPST2, TPT1, TRA2A, TRA2B, TRABD, TRABD2B, TRAF1, TRAF3, TRAF6, TRAF7, TRAK1, TRAK2, TRAM1, TRAM1L1, TRAM2, TRAPPC1, TRAPPC12, TRAPPC14,
TRAPPC2, TRAPPC2B, TRAPPC2L, TRAPPC3, TRAPPC4, TRAPPC5, TRAPPC6A, TRAPPC6B, TRAPPC8, TRAPPC9, TRBV14, TRDMT1, TREX1, TRIAP1, TRIB1, TRIB3, TRIM13, TRIM2, TRIM26, TRIM27, TRIM28, TRIM3, TRIM32, TRIM4, TRIM44,
TRIM45, TRIM46, TRIM52, TRIM65, TRIM67, TRIM69, TRIO, TRIOBP, TRIP10, TRIP12, TRIP13, TRIP4, TRIQK, TRIR, TRIT1, TRMO, TRMT1, TRMT112, TRMT2A, TRMT5, TRMT6, TRMT61B, TRMU, TRNAU1AP, TRNP1,
TRPC1, TRPC4, TRPC4AP, TRPM4, TRPV2, TRUB2, TSC1, TSC2, TSC22D1, TSC22D2, TSC22D4, TSEN2, TSEN34, TSFM, TSG101, TSGA10, TSKU, TSLIG1, TSLIG3A, TSLIG3B, TSLIG3C, TSN, TSNARE1, TSPAN10, TSPAN12,
TSPAN14, TSPAN31, TSPAN4, TSPAN6, TSPAN9, TSPO, TSPYL2, TSR2, TSSC4, TSSK3, TSTD3P, TTBK1, TTBK2, TTC13, TTC17, TTC21A, TTC21B, TTC23L, TTC24, TTC27, TTC31, TTC32, TTC33, TTC39A, TTC39B,
TTC4, TTC7A, TTC8, TTC9, TTC9C, TTI1, TTI2, TTL, TTLL1, TTLL11, TTLL12, TTLL4, TTLL5, TTLL9, TTPA, TUBA1B, TUBA1C, TUBA4A, TUBB2A, TUBB4A, TUBB8, TUBE1, TUBG2, TUBGCP2, TUBGCP3,
TUFM, TUFT1, TULP3, TULP4, TUSC1, TUSC2, TUSC3, TUT1, TUT4, TUT7, TVP23B, TVP23C, TWNK, TXLNA, TXN, TXNDC11, TXNDC12, TXNDC17, TXNDC5, TXNDC9, TXNL1, TXNL4A, TXNL4B, TXNRD1, TXNRD2,
TXNRD3, TYK2, TYMS, TYW1, TYW2, TYW3, TYW5, U2AF1L4, U2AF2, U2SURP, UACA, UAP1, UBA2, UBA5, UBA52, UBAC2, UBAP2, UBASH3B, UBB, UBC, UBE2A, UBE2D1, UBE2D3, UBE2E3, UBE2F,
UBE2F-SCLY, UBE2H, UBE2I, UBE2J2, UBE2K, UBE2M, UBE2N, UBE2O, UBE2Q1, UBE2R2, UBE2T, UBE2V2, UBE2W, UBE2Z, UBE3A, UBE3B, UBE4A, UBE4B, UBFD1, UBL4A, UBL7, UBN2, UBOX5, UBP1, UBQLN2,
UBQLN4, UBR1, UBR4, UBR7, UBTD1, UBTF, UBXN1, UBXN2A, UBXN2B, UBXN4, UBXN6, UBXN7, UCHL5, UEVLD, UFL1, UFM1, UFSP2, UGGT1, UGGT2, UGP2, UHRF2, UIMC1, ULBP1, ULBP3, ULK2,
ULK3, ULK4, UMODL1, UMPS, UNC119, UNC119B, UNC13B, UNC45A, UNC50, UNC5A, UNC5B, UNC79, UNC93B1, UNKL, UPF1, UPF3A, UPF3B, UPK3BL1, UPP2, UPRT, UQCC2, UQCC3, UQCC4, UQCRC1, UQCRC2,
URB1, URB2, URGCP, URGCP-MRPS24, URI1, USB1, USF2, USF3, USH1G, USHBP1, USO1, USP1, USP11, USP12, USP13, USP15, USP16, USP17L24, USP21, USP22, USP24, USP25, USP27X, USP28, USP3,
USP30, USP31, USP33, USP35, USP38, USP39, USP4, USP40, USP42, USP43, USP45, USP46, USP47, USP48, USP49, USP53, USP6NL, USP7, USP8, USPL1, UST, UTP14A, UTP15, UTP18, UTP23,
UTP25, UTP3, UTRN, UTS2B, UVSSA, UXS1, VAC14, VAMP1, VAMP4, VAMP7, VAMP8, VARS2, VASH1, VASP, VAT1L, VAV2, VAX2, VCF2, VCL, VCP, VCPKMT, VDAC1, VDAC2, VDAC3, VEGFA,
VEZF1, VEZT, VGF, VGLL4, VIM, VIPAS39, VIRMA, VKORC1L1, VMA21, VMA22, VMAC, VMP1, VOPP1, VPS11, VPS13B, VPS13D, VPS25, VPS26A, VPS26B, VPS28, VPS29, VPS33A, VPS33B, VPS35, VPS35L,
VPS36, VPS37C, VPS37D, VPS41, VPS4A, VPS51, VPS52, VPS54, VPS72, VPS8, VPS9D1, VRK2, VRTN, VSIG10, VSIG10L, VSIR, VSNL1, VSTM2L, VTA1, VTI1B, VTN, WARS1, WARS2, WASF2, WASHC2A,
WASHC2C, WASHC3, WASHC5, WBP11, WBP1L, WBP2, WBP4, WDCP, WDFY1, WDFY2, WDHD1, WDPCP, WDR1, WDR11, WDR12, WDR13, WDR19, WDR20, WDR24, WDR25, WDR27, WDR31, WDR36, WDR37, WDR43,
WDR48, WDR53, WDR54, WDR7, WDR70, WDR75, WDR77, WDR81, WDR83, WDR83OS, WEE1, WFS1, WHR1, WIF1, WIPI2, WIZ, WNT2B, WRAP53, WRNIP1, WSB1, WSB2, WSCD1, WSCD2, WT1, WTIP,
WWC2, WWC3, WWOX, WWP1, WWP2, WWTR1, XBP1, XK, XKR4, XKR9, XPA, XPC, XPNPEP1, XPO1, XPO4, XPO5, XPO7, XRCC2, XRCC5, XRN1, XTBD1, XXYLT1, XYLB, YAF2, YBX3,
YIF1B, YIPF2, YIPF6, YIPF7, YJU2, YJU2B, YKT6, YLPM1, YME1L1, YPEL1, YPEL2, YPEL5, YTHDC1, YTHDC2, YTHDF2, YTHDF3, YWHAB, YWHAE, YWHAG, YWHAH, YWHAQ, YWHAZ, YY1, YY1AP1, ZAR1L,
ZBED4, ZBED5, ZBED6, ZBED8, ZBTB1, ZBTB10, ZBTB14, ZBTB18, ZBTB20, ZBTB25, ZBTB34, ZBTB35, ZBTB38, ZBTB39, ZBTB4, ZBTB40, ZBTB41, ZBTB42, ZBTB43, ZBTB48, ZBTB6, ZBTB8A, ZBTB9, ZC2HC1A, ZC2HC1C,
ZC3H10, ZC3H11A, ZC3H12C, ZC3H14, ZC3H15, ZC3H3, ZC3H6, ZC3H7A, ZC3H7B, ZC3H8, ZC3HAV1L, ZC3HC1, ZC4H2, ZCCHC10, ZCCHC17, ZCCHC2, ZCCHC4, ZCCHC7, ZCCHC8, ZCCHC9, ZCRB1, ZCWPW1, ZDBF2, ZDHHC1, ZDHHC12,
ZDHHC14, ZDHHC15, ZDHHC16, ZDHHC18, ZDHHC20, ZDHHC21, ZDHHC24, ZDHHC3, ZDHHC4, ZDHHC5, ZEB1, ZER1, ZFAND4, ZFAND5, ZFAND6, ZFHX2, ZFP1, ZFP14, ZFP2, ZFP30, ZFP36L1, ZFP36L2, ZFP37, ZFP62, ZFP69B,
ZFP82, ZFP90, ZFPL1, ZFPM1, ZFR, ZFTA, ZFTRAF1, ZFYVE1, ZFYVE16, ZFYVE26, ZGPAT, ZGRF1, ZHX1, ZHX1-C8orf76, ZIC3, ZKSCAN2, ZKSCAN3, ZKSCAN4, ZMAT1, ZMAT2, ZMAT4, ZMIZ1, ZMIZ2, ZMPSTE24, ZMYM2,
ZMYM3, ZMYM4, ZMYM5, ZMYND12, ZMYND15, ZNF10, ZNF106, ZNF112, ZNF114, ZNF140, ZNF143, ZNF148, ZNF154, ZNF16, ZNF160, ZNF165, ZNF180, ZNF181, ZNF182, ZNF185, ZNF19, ZNF197, ZNF20, ZNF202, ZNF205,
ZNF212, ZNF217, ZNF219, ZNF221, ZNF223, ZNF227, ZNF232, ZNF236, ZNF239, ZNF24, ZNF248, ZNF25, ZNF250, ZNF251, ZNF254, ZNF256, ZNF263, ZNF266, ZNF267, ZNF276, ZNF280C, ZNF280D, ZNF282, ZNF284, ZNF286A,
ZNF3, ZNF30, ZNF300, ZNF302, ZNF318, ZNF319, ZNF321P, ZNF322, ZNF326, ZNF329, ZNF331, ZNF335, ZNF33A, ZNF343, ZNF346, ZNF35, ZNF354A, ZNF354C, ZNF382, ZNF383, ZNF385A, ZNF391, ZNF394, ZNF395, ZNF397,
ZNF398, ZNF408, ZNF410, ZNF416, ZNF417, ZNF418, ZNF420, ZNF423, ZNF425, ZNF429, ZNF43, ZNF432, ZNF436, ZNF438, ZNF44, ZNF441, ZNF443, ZNF444, ZNF445, ZNF45, ZNF451, ZNF460, ZNF461, ZNF467, ZNF471,
ZNF48, ZNF480, ZNF484, ZNF486, ZNF487, ZNF496, ZNF500, ZNF502, ZNF503, ZNF510, ZNF511, ZNF511-PRAP1, ZNF517, ZNF518A, ZNF518B, ZNF521, ZNF529, ZNF540, ZNF543, ZNF546, ZNF547, ZNF548, ZNF549, ZNF554, ZNF558,
ZNF561, ZNF564, ZNF568, ZNF569, ZNF570, ZNF571, ZNF573, ZNF576, ZNF579, ZNF580, ZNF581, ZNF584, ZNF585B, ZNF586, ZNF587B, ZNF589, ZNF592, ZNF593, ZNF594, ZNF596, ZNF598, ZNF609, ZNF613, ZNF614, ZNF619,
ZNF621, ZNF623, ZNF627, ZNF628, ZNF638, ZNF639, ZNF644, ZNF646, ZNF653, ZNF654, ZNF664, ZNF668, ZNF669, ZNF671, ZNF672, ZNF680, ZNF682, ZNF688, ZNF691, ZNF692, ZNF699, ZNF7, ZNF704, ZNF707, ZNF709,
ZNF717, ZNF721, ZNF737, ZNF74, ZNF747, ZNF749, ZNF75A, ZNF76, ZNF766, ZNF768, ZNF771, ZNF775, ZNF778, ZNF781, ZNF782, ZNF786, ZNF787, ZNF788P, ZNF79, ZNF790, ZNF793, ZNF8, ZNF805, ZNF813, ZNF814,
ZNF816, ZNF821, ZNF823, ZNF829, ZNF83, ZNF835, ZNF839, ZNF84, ZNF841, ZNF843, ZNF846, ZNF852, ZNF875, ZNF879, ZNF891, ZNF91, ZNFX1, ZNHIT1, ZNHIT6, ZNRD2, ZNRF1, ZRANB2, ZRSR2, ZSCAN1, ZSCAN16,
ZSCAN2, ZSCAN21, ZSCAN22, ZSCAN23, ZSCAN25, ZSCAN26, ZSCAN30, ZSCAN31, ZSCAN5A, ZSCAN9, ZSWIM5, ZW10, ZWILCH, ZYG11A, ZYG11B, ZYX, ZZEF1, ZZZ3

Transcription factor: OR2M7 D
